Organism: Xenopus tropicalis
Source: Alliance of Genome Resources disease annotations
Evidence codes: IEA electronic annotation

Associated genes (1):
- actn2 (actinin alpha 2): implicated via orthology, IEA based on ACTN2 (Hsa)

Disease: congenital myopathy 8
A congenital myopathy that is characterized by hypotonia and delayed motor development apparent from infancy or childhood, resulting in difficulties walking or loss of ambulation within the first few decades and that has material basis in heterozygous mutation in the ACTN2 gene on chromosome 1q43. Heterozygous mutation in the ACTN2 gene can also cause distal myopathy-6 (MPD6), which shows later onset and is less severe.
Identifier: DOID:0081342
Synonyms: CMYO8; CMYP8; Congenital Myopathy with Structured Cores and Z-Line Abnormalities; MSCD; MULTIPLE STRUCTURED CORE DISEASE; MYOCOZ
Parent terms: is a autosomal dominant disease; is a congenital myopathy
